microRNA set: platelet activation
Species: Homo sapiens
Database: miEAA, miRPathDB GO Biological process mature

microRNAs (9):
hsa-miR-143-3p, hsa-miR-6826-5p, hsa-miR-451a, hsa-miR-29b-3p, hsa-miR-205-5p, hsa-miR-126-3p, hsa-miR-378a-3p, hsa-miR-203a-3p, hsa-miR-34a-5p
